increased motor neuron number
Mus musculus (genes given as human orthologs), Harmonizome dataset MPO Gene-Phenotype Associations

greater than the normal number of cells that innervate an effector (muscle or glandular) tissue and are responsible for transmission of motor impulses (Mammalian Phenotype Ontology, MP_0005192)

Link: http://www.informatics.jax.org/searches/Phat.cgi?id=MP:0005192
Set type: phenotype
Association: gene-phenotype associations from phenotyping studies of knockout mice
Measurement: association by various assays depending on phenotype

Genes (12):
- UNC5A (unc-5 netrin receptor A)
- MBD4 (methyl-CpG binding domain 4, DNA glycosylase)
- GPHN (gephyrin)
- CHAT (choline O-acetyltransferase)
- NKX2-2 (NK2 homeobox 2)
- BAX (BCL2 associated X, apoptosis regulator)
- CHRNG (cholinergic receptor nicotinic gamma subunit)
- IFT122 (intraflagellar transport 122)
- CHRNA1 (cholinergic receptor nicotinic alpha 1 subunit)
- NKX2-8 (NK2 homeobox 8)
- DLL1 (delta like canonical Notch ligand 1)
- SLC18A3 (solute carrier family 18 member A3)
